Organism: Homo sapiens
Source: KEA3, Cheng.KSIN library
Content: kinase-substrate interactions compiled by Cheng and colleagues

Substrates (11):
- CAMKK1 (calcium/calmodulin dependent protein kinase kinase 1)
- COPS6 (COP9 signalosome subunit 6)
- ELK1 (ETS transcription factor ELK1)
- GPBP1L1 (GC-rich promoter binding protein 1 like 1)
- MBNL3 (muscleblind like splicing regulator 3)
- MDFI (MyoD family inhibitor)
- MYRF (myelin regulatory factor)
- RPS6KA2 (ribosomal protein S6 kinase A2)
- RRAGC (Ras related GTP binding C)
- TRIM24 (tripartite motif containing 24)
- ZNF485 (zinc finger protein 485)

Kinase: PRPF4B (pre-mRNA processing factor kinase PRP4K)
